# TG(24:1(15Z)/14:0/20:4(8Z,11Z,14Z,17Z))

Organism: Homo sapiens
Source: Harmonizome dataset HMDB Metabolites of Enzymes
Set type: metabolite
Association: protein-metabolite associations by manual literature curation
Measurement: association by literature curation

Genes (34):
- APOA1 (apolipoprotein A1)
- APOA4 (apolipoprotein A4)
- APOA5 (apolipoprotein A5)
- APOB (apolipoprotein B)
- APOC3 (apolipoprotein C3)
- APOE (apolipoprotein E)
- CD36 (CD36 molecule (CD36 blood group))
- CEL (carboxyl ester lipase)
- CES1 (carboxylesterase 1)
- CETP (cholesteryl ester transfer protein)
- CPT1A (carnitine palmitoyltransferase 1A)
- CPT1B (carnitine palmitoyltransferase 1B)
- CPT2 (carnitine palmitoyltransferase 2)
- DGAT1 (diacylglycerol O-acyltransferase 1)
- DGAT2 (diacylglycerol O-acyltransferase 2)
- LIPA (lipase A, lysosomal acid type)
- LIPC (lipase C, hepatic type)
- LIPE (lipase E, hormone sensitive type)
- LIPF (lipase F, gastric type)
- LIPG (lipase G, endothelial type)
- LPL (lipoprotein lipase)
- MGLL (monoglyceride lipase)
- MOGAT1 (monoacylglycerol O-acyltransferase 1)
- MOGAT2 (monoacylglycerol O-acyltransferase 2)
- MOGAT3 (monoacylglycerol O-acyltransferase 3)
- MTTP (microsomal triglyceride transfer protein)
- P4HB (prolyl 4-hydroxylase subunit beta)
- PLB1 (phospholipase B1)
- PNLIP (pancreatic lipase)
- PNLIPRP1 (pancreatic lipase related protein 1)
- PNLIPRP2 (pancreatic lipase related protein 2 (gene/pseudogene))
- PNPLA3 (patatin like domain 3, 1-acylglycerol-3-phosphate O-acyltransferase)
- PNPLA4 (patatin like domain 4, phospholipase and triacylglycerol lipase)
- SLC27A1 (solute carrier family 27 member 1)

Link: http://www.hmdb.ca/metabolites/HMDB51928
